# GO0042416 dopamine biosynthetic process

Organism: Mus musculus
Source: miEAA, miRWalk GO mature

microRNAs (5):
- mmu-miR-122-5p
- mmu-miR-124-3p
- mmu-miR-132-3p
- mmu-miR-181b-5p
- mmu-miR-340-5p
